# inviable after spore germination, single or double cell division, branched, curved, elongated cell

Organism: Schizosaccharomyces pombe
Source: PomBase single-locus phenotype annotations

A phenotype in which a spore germinates to produce a cell that is elongated and branched (and septated) and is curved along the long axis, and undergoes one or two rounds of cell division and then dies.

Genes whose perturbation gives this phenotype (2):
- alp11 (tubulin-specific chaperone cofactor B): alp11delta (deletion, microscopy) PMID:10473641
- alp21 (tubulin-specific chaperone cofactor E): alp21delta (deletion, microscopy) PMID:10473641

Identifier: FYPO:0004522
Synonyms: inviable after spore germination, single or double cell division, elongated, curved and branched cell; inviable following spore germination, single or double cell division, branched, curved, elongated cell; inviable germinated spore, single or double cell division, branched, curved, elongated cell; lethal after spore germination, single or double cell division, branched, curved, elongated cell
Parent terms: is a inviable after spore germination, single or double cell division, branched, elongated cell; is a inviable after spore germination, single or double cell division, curved, elongated cell
